Respiratory system_CT1_lung pericyte
Homo sapiens, Harmonizome dataset HuBMAP ASCT+B Annotations

Link: http://purl.obolibrary.org/obo/CL_0009089
Set type: cell type
Association: gene-cell type associations from curated genetic association studies
Measurement: association by various assays and literature curation

Genes (8):
- COL1A2 (collagen type I alpha 2 chain)
- COX4I2 (cytochrome c oxidase subunit 4I2)
- CSPG4 (chondroitin sulfate proteoglycan 4)
- DCN (decorin)
- HIGD1B (HIG1 hypoxia inducible domain family member 1B)
- LAMC3 (laminin subunit gamma 3)
- PDGFRB (platelet derived growth factor receptor beta)
- TRPC6 (transient receptor potential cation channel subfamily C member 6)
